GO term: purine ribonucleoside salvage
Species: Candida albicans SC5314
Database: Gene Ontology annotations
Description: Any process which produces a purine nucleoside from derivatives of it, without de novo synthesis.
Identifier: GO:0006166
Parent terms: is a purine-containing compound salvage; is a nucleoside salvage; is a purine ribonucleoside biosynthetic process
Child terms with annotated genes: inosine salvage (1)
Aspect: biological process
Evidence codes: IBA biological aspect of ancestor; IEA electronic annotation

Genes annotated directly (2):
- ADO1 (adenosine kinase): acts upstream of or within, IEA
- CAALFM_C307490WA (phosphoribomutase): involved in, IBA

Further genes annotated to more specific terms (1):
ISN1
